protein polymerization
Candida tropicalis MYA-3404, Gene Ontology annotations

The process of creating protein polymers, compounds composed of a large number of component monomers; polymeric proteins may be made up of different or identical monomers. Polymerization occurs by the addition of extra monomers to an existing poly- or oligomeric protein.

Identifier: GO:0051258
Synonyms: protein polymer biosynthesis; protein polymer biosynthetic process; protein polymer formation
Parent terms: is a protein-containing complex assembly
Child terms with annotated genes: actin filament polymerization (1); microtubule polymerization (5)
Aspect: biological process
Evidence codes: IEA electronic annotation

Genes annotated directly: acts upstream of or within, IEA (4):
- CTRG_05711 (uncharacterized protein)
- TUB1 (alpha-tubulin)
- TUB2 (beta-1 tubulin)
- TUB4 (gamma-tubulin)

Further genes annotated to more specific terms (5):
CTRG_05105, CTRG_00669, SPC98, CTRG_05899, ARC19
